Organism: Homo sapiens
Source: Harmonizome dataset NURSA Protein Complexes
Set type: protein complex
Association: protein-protein complex associations by identification of protein in complex recovered using IP-MS
Measurement: protein complex by immuno-precipitation followed by mass spectrometry

Genes (251):
SNRNP40, NPM1, PRPF40A, TUBB2A, HNRNPA1L2, TARBP1, SMARCA4, HCFC1, RBBP4, RUVBL1, GATAD2A, RACGAP1, PPP1CC, H2AC8, CASP10, DSP, SF3B3, PNO1, ELF2, HLTF, XRCC6, SYNCRIP, RBM10, RFC4, RBM25,
SEPTIN9, SEPTIN2, TMPO, PARP1, EEF1A2, H2BC10, PTBP1, CNOT3, RPLP0, SNRNP200, LMNA, RBM39, POLR1G, BBX, HSPA8, RFC3, PPIA, CDK2AP1, CDK2AP2, RAVER1, RPS8, HNRNPH2, RUVBL2, MTA3, ZNF219,
CLASP1, GTF3C3, SPTAN1, AHNAK, NONO, LARS1, RPL11, XPO1, POLR1B, NOP56, HSPA2, DNM2, HNRNPAB, HSPA1L, SP1, NCOR1, SPEN, FLNA, FLG2, CDC5L, DDX3Y, RIF1, RPS3, NDRG1, HNRNPA2B1,
ZBTB2, MBD3, MTA2, MBD2, NUCLEOLIN, C4B, GIGYF2, GAPDH, TUBB7P, MECOM, ARID2, DLAT, DKC1, TUBB4B, HMG20A, SART1, HNRNPA3, TRIP13, TRRAP, RPS27A, SNX25, TARDBP, ECT2, HDAC2, CHD8,
TUBB, CCT2, CLTCL1, PSME3, CHD5, GNL3L, TOP2B, GTF2I, ACTL6A, RBBP7, H1-2, RPS13, TOP2A, KCTD13, TUBA3E, POLR1A, HSP90AA1, CNOT1, S100A9, TUBB6, IRS2, DDX46, DHX9, TKT, MSH6,
TUBB3, HNRNPA1, HSPA1B, PRPF8, PRPF3, PRPF6, SRP14, SFPQ, PGBD3, PUF60, NUP153, CUX1, ARHGEF2, NUMA1, PARK7, HDAC1, PCBP1, RBM15, KIF23, HSPA5, RPS3A, NFRKB, ZNF639, HNRNPA0, TRPS1,
ABCF1, MKI67, URI1, ZNF148, MTA1, DDX21, DDX39A, SLTM, U2AF1, ALYREF, POLDIP3, CHD3, CSNK2A1, RAI1, HNRNPF, ACTG1, ANXA2, KPNA1, MATR3, PCBP2, HSPA6, ZMYND8, SMC3, OGDH, WDR5,
CHD4, PPP1R10, NHP2, HNRNPD, WDR77, ZNF687, TAF6, RPL5, SNRPE, GATAD2B, ACTC1, HNRNPU, PYCR2, NOLC1, TUBB2B, NOP58, EFTUD2, NAT10, EIF2S1, RPL8, DDX5, SYMPK, DDX3X, WDR82, VIM,
RFC1, TUBA1C, EWSR1, ERCC6, IQGAP1, RAD50, NOP2, DDX17, PRKDC, SPTBN1, SMARCC2, PDCD11, ACTB, SMC1A, G3BP2, ELOA, CKAP5, PHF3, CCAR2, ZHX2, MYO18A, GTSE1, KNOP1, EIF4A3, EXOSC10,
PGK1, SCAF8, DYNC2H1, PRPF19, PUM1, TUBA1B, ZHX1, DLST, MORC2, EEF1A1, DDB1, DRG1, KDM1A, KPNA2, HNRNPK, DDX23, PDHB, DDX52, ZEB1, EIF4A2, TCOF1, TPR, KCTD10, HRNR, TOP1,
DIDO1

Set: BL2784 (PARK7)
